# PD008251

Organism: Homo sapiens
Source: Probes & Drugs

Targets (7):
- F2 (coagulation factor II, thrombin): biochemical pActivity 5.25
- KLKB1 (kallikrein B1): biochemical pActivity 5.6
- NGFG: biochemical pActivity 5.6
- PLAT (plasminogen activator, tissue type): biochemical pActivity 4.5
- PLAU (plasminogen activator, urokinase): inhibitor; biochemical pActivity 6.2
- PLG (plasminogen): biochemical pActivity 5.71
- PRSS1 (serine protease 1): biochemical pActivity 6.48
